Organism: Homo sapiens
Source: Rat Genome Database Pathway Ontology annotations
Evidence codes: EXP inferred from experiment

Genes annotated directly: EXP from SMPDB (20):
ALDH4A1 ARG1 ASL ASS1 CKB CPS1 DAO EPRS1 GAMT GATM GLUD1 GOT1 NOS1 OAT OTC P4HA3 PRODH PYCR2 RARS2 SLC25A15

Pathway: hyperprolinemia type II pathway
A rare condition resulting from alterations in the proline amino acid metabolic pathway leading to high levels of proline and the related compound pyrroline-5-carboxylase in the circulation.
Identifier: PW:0001932
Synonyms: 1-pyrroline-5-carboxylate dehydrogenase deficiency pathway; hyperprolinemia type II disease pathway
Parent terms: is a inborn error of amino acid metabolism pathway
